receptor ligand inhibitor activity
Macaca mulatta, Gene Ontology annotations

Binds to and decreases the activity of the ligand of a signaling receptor.

Identifier: GO:0141069
Synonyms: signaling receptor ligand inhibitor activity
Parent terms: is a molecular function inhibitor activity
Aspect: molecular function
Evidence codes: IBA biological aspect of ancestor; IEA electronic annotation

Genes annotated directly (2):
- NOG (noggin): enables, IBA; IEA
- TMEFF1 (transmembrane protein with EGF like and two follistatin like domains 1): enables, IBA; IEA

Genes annotated directly: enables, IEA (9):
- NRROS (negative regulator of reactive oxygen species)
- IGFBP2 (insulin like growth factor binding protein 2)
- HSP90AB1 (heat shock protein 90 alpha family class B member 1)
- LGALS3 (galectin 3)
- CER1 (cerberus 1, DAN family BMP antagonist)
- CRHBP (corticotropin releasing hormone binding protein)
- LTBP1 (latent transforming growth factor beta binding protein 1)
- LRRC32 (leucine rich repeat containing 32)
- GREM1 (gremlin 1, DAN family BMP antagonist)
